mitochondrial outer membrane (GO:0005741)
Caenorhabditis elegans, WormEnrichr library GO Cellular Component AutoRIF Predicted zscore

Set type: genes predicted for the term from their co-expression with genes already linked to it

Genes (200):
cca-1, glt-4, ZC581.9, unc-82, ncx-4, F32B5.7, marc-5, tag-151, tmem-132, pde-4, ZC190.4, bar-1, gar-2, ida-1, hif-1, rbf-1, tmc-1, dmsr-8, rpy-1, pde-1, frm-8, flp-3, ncx-2, nfki-1, unc-36,
pkc-1, kcc-2, gbb-1, ncs-2, dkf-2, F35B12.10, lin-59, slo-2, gfrl-1, gar-1, unc-14, hlh-11, M03C11.1, Y71G10AR.4, snt-5, tax-6, nep-2, kin-1, nlp-14, unc-103, qui-1, sma-9, xbx-5, lim-9, nep-21,
exp-2, lec-3, smg-1, gcn-1, pad-1, gpcp-1, cha-1, tank-1, nep-11, aakg-1, madf-9, egl-10, lin-2, sbt-1, akap-1, aex-3, rpm-1, plc-1, VM106R.1, kin-2, glr-5, camt-1, F21D12.3, F28C1.3, pld-1,
tom-1, kdin-1, dyc-1, unc-11, npr-28, ckr-2, mfsd-6, clip-1, B0546.3, T12A7.2, sesn-1, F59E12.16, unc-104, egl-8, mgl-3, W05F2.7, C34F6.10, azin-1, hda-4, dmsr-1, shl-1, scd-2, ogdh-1, jph-1, zyx-1,
pifk-1A, tpa-1, frm-1, tig-2, rskn-2, agef-1, lgc-39, sek-1, unc-73, mpz-1, trk-1, nca-2, sipa-1, pdfr-1, bam-2, klu-1, gcy-28, lgc-50, egl-19, C03H5.6, DH11.5, tag-180, dnbp-1, dop-5, frm-3,
Y54G2A.26, K05F1.6, dop-2, snt-4, lst-6, klu-2, tps-1, mgl-2, ZK121.2, daf-7, unc-79, rgs-6, H10E21.5, unc-18, klp-4, T04C9.1, daf-5, Y92H12A.2, unc-10, dgk-5, pac-1, ace-2, pghm-1, unc-2, T28D6.5,
F46F11.1, nhr-88, gbb-2, rbc-1, dlk-1, ampd-1, pde-6, ilcr-1, gem-1, abts-3, fbxl-1, F59E12.6, dgk-1, pitp-1, nep-26, kin-29, ztf-17, olrn-1, arcp-1, F46G10.2, cpna-5, wdfy-3, ist-1, nrx-1, clh-2,
tbc-8, saeg-1, T13H5.1, mef-2, kcnl-1, mca-3, ceh-18, aat-5, unc-9, unc-16, C26D10.6, spv-1, flp-19, lev-10, unc-13, mrp-1, trpp-8, unc-80, nhr-1, pes-7, catp-7, ncr-1, mec-1, nhx-4, H11E01.3
